# mitotic spindle assembly

Organism: Bos taurus
Source: Gene Ontology annotations
Aspect: biological process
Evidence codes: IBA biological aspect of ancestor; IEA electronic annotation; ISS sequence or structural similarity

Mitotic bipolar spindle assembly begins with spindle microtubule nucleation from the separated spindle pole body, includes spindle elongation during prometaphase, and is complete when all kinetochores are stably attached the spindle, and the spindle assembly checkpoint is satisfied.

Genes annotated directly (12):
- ABRAXAS1 (abraxas 1, BRCA1 A complex subunit): involved in, IBA
- ABRAXAS2 (abraxas 2, BRISC complex subunit): involved in, ISS; IBA; IEA
- ARHGEF10 (Rho guanine nucleotide exchange factor 10): involved in, IBA; IEA
- BCCIP (BRCA2 and CDKN1A interacting protein): involved in, ISS
- KIF11 (kinesin family member 11): involved in, IBA; IEA
- KIF2A (kinesin family member 2A): involved in, IEA; ISS
- KIF3B (kinesin family member 3B): involved in, IBA; IEA
- KIF3C (kinesin family member 3C): involved in, IBA
- LSM14A (LSM14A mRNA processing body assembly factor): involved in, ISS
- MZT1 (mitotic spindle organizing protein 1): involved in, IBA
- SPICE1 (spindle and centriole associated protein 1): involved in, IEA; ISS; IBA
- TPX2 (TPX2 microtubule nucleation factor): involved in, ISS; IBA

Genes annotated directly: involved in, IEA (11):
- STAG1 (STAG1 cohesin complex component)
- KPNB1 (karyopherin subunit beta 1)
- WRAP73 (WD repeat containing, antisense to TP73)
- CCDC61 (coiled-coil domain containing 61)
- STAG2 (STAG2 cohesin complex component)
- PRICKLE1 (prickle planar cell polarity protein 1)
- RHOA (ras homolog family member A)
- MISP (mitotic spindle positioning)
- KIFC1 (kinesin family member C1)
- SEH1L (SEH1 like nucleoporin)
- CHEK2 (checkpoint kinase 2)

Further genes annotated to more specific terms (4):
KIF4A, MAP10, RACGAP1, AURKB

Identifier: GO:0090307
Synonyms: spindle assembly involved in mitosis
Parent terms: is a mitotic spindle organization; is a spindle assembly; part of mitotic sister chromatid segregation
Child terms with annotated genes: mitotic spindle midzone assembly (4)
